Organism: Xenopus laevis
Source: Gene Ontology annotations
Aspect: biological process
Evidence codes: ISS sequence or structural similarity

Genes annotated directly (1):
- romo1.L: acts upstream of or within, ISS

GO term: positive regulation of reactive oxygen species metabolic process
Any process that activates or increases the frequency, rate or extent of reactive oxygen species metabolic process.
Identifier: GO:2000379
Synonyms: positive regulation of reactive oxygen species metabolism; positive regulation of ROS metabolic process
Parent terms: is a positive regulation of metabolic process; is a regulation of reactive oxygen species metabolic process
Regulates: positively regulates reactive oxygen species metabolic process
